Square pelvis bone
Homo sapiens, Human Phenotype Ontology gene annotations

An abnormally squared appearance of the bony pelvis, a normally rounded or basin-shaped structure.

Identifier: HP:0003278
Parent terms: is a Abnormal pelvis bone morphology

Genes with this phenotype in their diseases (4):
- B3GLCT (beta 3-glucosyltransferase): Peters plus syndrome (OMIM:261540)
- ERCC6 (ERCC excision repair 6, chromatin remodeling factor): Cockayne syndrome type 2 (OMIM:133540)
- ERCC8 (ERCC excision repair 8, CSA ubiquitin ligase complex subunit): Cockayne syndrome type 1 (OMIM:216400)
- TRIP11 (thyroid hormone receptor interactor 11): Odontochondrodysplasia (ORPHA:166272, frequent)
